embryonic heart tube development
Danio rerio, Gene Ontology annotations

The process whose specific outcome is the progression of the embryonic heart tube over time, from its formation to the mature structure. The heart tube forms as the heart rudiment from the heart field.

Identifier: GO:0035050
Parent terms: is a tube development; is a epithelium development; part of heart development; part of embryonic organ development
Child terms with annotated genes: embryonic heart tube morphogenesis (95); heart rudiment development (11); embryonic heart tube elongation (2); embryonic heart tube left/right pattern formation (7)
Aspect: biological process
Evidence codes: IEP expression pattern; IGI genetic interaction; IMP mutant phenotype; ISS sequence or structural similarity

Genes annotated directly (24):
- acvr1l (activin A receptor, type 1 like): acts upstream of or within, IMP PMID:18267096
- apc (APC regulator of WNT signaling pathway): acts upstream of or within, IMP PMID:15358764
- apela (apelin receptor early endogenous ligand): involved in, ISS
- dand5 (DAN domain BMP antagonist family member 5): acts upstream of or within, IMP PMID:15084459
- fgf8a (fibroblast growth factor 8a): acts upstream of or within, IGI with ZFIN:ZDB-GENO-980202-548, ZFIN:ZDB-MRPHLNO-050714-1, ZFIN:ZDB-MRPHLNO-060328-4 PMID:16672336
- fn1a (fibronectin 1a): acts upstream of or within, IMP PMID:15030760; IGI with itga5 PMID:15809040; IMP PMID:15809040
- gja1b (gap junction protein alpha 1b): acts upstream of or within, IMP PMID:15649473
- kdrl (kinase insert domain receptor like): acts upstream of or within, IMP PMID:16170785
- mixl1 (Mix paired-like homeobox): acts upstream of or within, IMP PMID:16672336
- myh7 (myosin heavy chain 7): acts upstream of or within, IEP PMID:10491254
- ndrg4 (NDRG family member 4): acts upstream of or within, IMP PMID:18407257
- nkx2-5 (NK2 homeobox 5): acts upstream of or within, IGI with ZFIN:ZDB-MRPHLNO-090826-10, ZFIN:ZDB-MRPHLNO-090826-13 PMID:18718462; IGI with ZFIN:ZDB-MRPHLNO-090826-12, ZFIN:ZDB-MRPHLNO-090826-15 PMID:18718462; IMP PMID:18718462
- pals1a (protein associated with LIN7 1, MAGUK p55 family member a): acts upstream of or within, IMP PMID:16319113
- prkci (protein kinase C, iota): acts upstream of or within, IMP PMID:10491254; IMP PMID:16319113
- s1pr2 (sphingosine-1-phosphate receptor 2): acts upstream of or within, IMP PMID:23616919
- sema3d (sema domain, immunoglobulin domain (Ig), short basic domain, secreted, (semaphorin) 3D): acts upstream of or within, IMP PMID:16860789
- spaw (southpaw): acts upstream of or within, IMP PMID:18267096
- supt6h (SPT6 homolog, histone chaperone and transcription elongation factor): acts upstream of or within, IMP PMID:10491254; IMP PMID:17570355
- tal1 (T-cell acute lymphocytic leukemia 1): acts upstream of or within, IMP PMID:17722983
- tbx20 (T-box transcription factor 20): acts upstream of or within, IMP PMID:12397116
- tbx2a (T-box transcription factor 2a): acts upstream of or within, IMP PMID:17460765
- tbx2b (T-box transcription factor 2b): acts upstream of or within, IMP PMID:18347092
- tbx3a (T-box transcription factor 3a): acts upstream of or within, IMP PMID:17460765
- tbx5a (T-box transcription factor 5a): acts upstream of or within, IMP PMID:18407257

Further genes annotated to more specific terms (95):
smo, cemip2, pkp2, foxj1a, ep300b, rbm24b, smad5, vangl2, pierce1, vegfaa, bbs4, smyd4, shha, mef2cb, hace1, pitx2, vdra, cenpf, tbx1, hand2, nipblb, skia, mical2b, eif3ba, adap2,
foxh1, rangrf, nucleolin, foxj1b, pdlim7, scn12aa, meis1b, ttc8, tafazzin, sap30l, foxn4, rp2, gdf3, ednrab, pkd2, bbs5, nkd1, ube2ib, popdc1, ube2ia, alcama, spns2, camk2a, nphp3, grk5l,
dnaaf11, nek8, cald1b, zfpm1, nipbla, atoh8, gpr22a, dzip1, wtip, mkks, rbm24a, myo1d, cep104, chrd, grk3, cfap298, cep162, foxk2a, tbxta, pak1, snx10a, dnaaf1, chd7, rad21a, atp2a2a,
wnt11f2, ccdc40, gsk3ba, bmpr2a, apex1, cacnb2a, cc2d1a, invs, cxxc5a, setdb2, atp6v0d1, pdgfra, llgl1, camk2g1, mmp21, ppp2r3a, vdrb, popdc2, foxk2b, ogg1
